Transcription factor: HOXB4 (homeobox B4)
Species: Homo sapiens
Database: ChEA3 tissue library, endocrine glands
Content: genes co-expressed with the factor in samples of this tissue

Co-expressed genes (300):
HINT3, GDF7, ADORA3, FSD2, RP11-345J4.3, SMURF2, RP11-20I23.1, HES7, SETP5, SCUBE2, PPP1R26P1, SP5, CTC1, PCDHGC4, ZNF75A, SNHG32, FCGR2A, RPL3, SCAND3, RP11-1217F2.9, CHST8, UBAP2, ADCY3, EIF4A2, DPP9,
TMC5, RP1-317E23.6, GNPTAB, UST, CDC5L, NPM1P14, SIAE, CH17-385C13.2, RP1-179P9.3, RP11-286H14.4, TAF1D, FAR1P1, FASTKD4, ABCD2, RTP4, RP11-74M13.5, DKC1, GNL3, RP11-441M10.1, CRB2, CROCCP4, JAM3, RP11-98H4.1, AC092066.6, KB-67B5.12,
RP11-277E18.2, PPP1R1AP1, RHOQP3, EEF1DP2, HERC2P10, CCAR1, AC010646.3, C10orf62, FAM187B2P, SLC9C2, AC005154.8, RP1-136J15.5, TRIM60P17, XRCC6P3, HMGB3P24, RP11-536C10.12, RP11-420K14.1, RP11-514O12.4, CTD-2535L24.2, SKA2P1, CRPPA, AC021106.1, RABGGTB, RAB1C, NDUFS7,
TMEM45B, ZNF133, RSL1D1, GTF2IP9, HTATSF1P2, RP1-152L7.8, ABC13-47656900H15.1, BLTP3A, CIMIP6, NEK8, RP11-136C24.3, RPL21, RP11-565P22.6, RP11-196G11.1, TMEM107, HEATR5A, PLET1, POM121L14P, UBAP2L, C19orf48P, EN2, RP11-618P17.4, TAGLN2P1, ACVR1C, CSNK2A3,
PIK3R5, COX7C, DDX39B, RANBP1, DIXDC1, RP13-39P12.2, WAS, AQP9, MTND5P2, MS4A14, FANCD2OS, RP5-877J2.1, RP13-582O9.6, ARL2-SNX15, PROK1, PCDHB10, JAK3, CSKMT, CASP12, ARMC12, TEX22, TMEM170B, ZNF638, CH507-42P11.1, RP11-1021N1.1,
EEF1A1P5, C19orf44, TRO, MS4A4A, AC037459.4, CTD-2554C21.1, HCRTR1, NOP58, ADCY9, KCNJ1, RP11-51L5.7, RPL13A, LCNL1, C2orf42, TEX101, PCDHB14, ATP5MK, METTL15P1, RPL21P12, PML, RACK1, RARB, ZMYM2, SHC3, SLC22A23,
CTD-2207O23.12, RPL14P1, AC025750.7, FHL5, H2AC21, RP11-701H24.9, H2BC21, FTH1P11, CCL27, NRTN, MBTPS2, F8A2, PGA5, EEF1B2, FTH1P10, TIMP4, CTD-2319I12.10, RP11-347C12.3, SNHG33, C12orf57, SPPL2B, CTD-2207O23.3, AC007229.3, RPS8, RPL32,
H4C16, CCNL1, CTD-3105H18.16, PCDHA6, MERTK, PLD4, NOP53, ATP8B4, C3AR1, CIDEC, RBMX, RSPO3, TRARG1, CTC-326K19.6, RP11-83J16.1, FBXL14, DUSP15, ABCF3, KLF15, AC127070.1, MSC, TBX21, EIF4A1, ATP2B3, MAGED4,
PIGY, ADIPOR2, MPEG1, U91328.2, HS3ST2, EGFLAM, TLE1P1, ARHGEF40, PDE2A, AADAC, MRC1, NOP56, HPSE2, ADAMTS2, RP11-301M17.1, LRRC24, RNF126P1, SYNGAP1, SEMA4D, MRPS12, ITGB1P1, YIPF4, CASTOR2, IREB2, WBP1,
RP11-112J1.3, MC5R, SMIM3, HS3ST4, H2AC4, AC097533.1, AC007559.1, RP4-665N4.4, SYNE3, KB-1183D5.16, ARGFX, CDKN2C, RPL4, PLA2G12AP1, RGS7BP, MSNP1, AGAP7P, PPP1R14BP2, RP11-206F17.2, PAICSP4, FAM177B, LRFN5, GAL3ST2, RSL24D1P1, MBNL3,
RP4-559A3.7, NKD1, FTOP1, FBXL22, RTN4RL1, ABHD17AP4, RTL1, PBX2P1, LLGL1, RP5-837I24.1, ACOT4, CTD-2349B8.1, SLED1, PODN, PDGFRA, AK8, YIPF6, ZGPAT, SLC25A20, MMP23B, TRPM2, VSIG8, BATF2, ZNF385B, RPL17,
RUNDC3B, PHKA1P1, KCNJ8, GOLGA6L17P, TXNDC16, PHYH, TLR1, GCSHP3, LPAR1, RPS6KC1, PABPC5, RP11-425L10.1, LIPA, ACSBG2, AC069368.3, LURAP1, MOSMO, H2BC6, IRAK3, ITGA8, AC019097.7, SLCO4C1, CSF1, LHX6, IQSEC1
